Organism: Saccharomyces cerevisiae S288C
Source: Saccharomyces Genome Database phenotype annotations

Genes whose perturbation gives this phenotype (1):
- CYC8 (transcription regulator CYC8): reduction of function, classical genetics PMID:28363963

Phenotype: nutrient uptake: increased rate (D-glucose)
Parent terms: is a nutrient uptake: increased rate
